Organism: Mus musculus
Source: miEAA, GO Annotations indirect mature

microRNAs (5):
- mmu-miR-327
- mmu-miR-539-5p
- mmu-miR-340-5p
- mmu-miR-124-3p
- mmu-miR-706

microRNA set: response to metformin (GO:1901558)
